# GO0015081 sodium ion transmembrane transporter activity

Organism: Homo sapiens
Source: miEAA, miRWalk GO mature

microRNAs (6):
- hsa-miR-186-5p
- hsa-miR-18a-3p
- hsa-miR-193b-3p
- hsa-miR-330-5p
- hsa-miR-335-5p
- hsa-miR-615-3p
